# Metastatic Malignant Neoplasm To The Leptomeninges

Organism: Homo sapiens
Source: Harmonizome dataset DisGeNET Gene-Disease Associations
Set type: disease
Association: gene-disease associations curated from genetic association studies
Measurement: genetic association by data aggregation from genome-wide association and other genetic association studies

Genes (23):
ALK, BRAF, C3, CASZ1, CEACAM5, CSF2, CST3, CXCL12, EGF, EGFR, EML4, EPCAM, ERBB2, GFAP, IGF1, KRT19, LAMC2, MUC1, NR0B2, OTX2, PTPN6, PVR, SMUG1

Link: https://www.disgenet.org/browser/0/1/0/C1704231
